Organism: Homo sapiens
Source: Enrichr library Rummagene transcription factors
Set type: gene sets mined from supplementary tables of open-access papers
Resource: https://rummagene.com/

Genes (842):
PPP1CC, LDHA, MMP14, SLC7A11, SLC5A2, BMP2, BDKRB1, FOLH1, GRIN2A, APH1A, ST6GAL1, POLB, TNKS, MNAT1, CA7, SIRT5, OPRM1, ADORA1, PYGM, OPRD1, RAC2, CTSL, PSENEN, CFD, ELAVL1,
HCAR1, PPP1CA, LGALS7B, EPHA1, ALOX12, PNPO, MAN1B1, ST3GAL1, ALOX15, DHCR7, ECE1, VKORC1L1, CSNK2A3, SULT1A4, ATP12A, PPIA, BCAT2, CD4, UCK2, GSTT2, GCK, JAK1, THRB, SOD1, BAD,
HTR1A, STK38L, IMPA1, PRKCH, PPCDC, NDST1, CCNA1, ACE2, PKIA, GRB2, C1QTNF1, DDX6, GSTA5, CTRB1, APRT, SSTR2, PTGFR, MMP15, SOX9, NCSTN, ADH1B, AHCY, KCNK9, HSD17B1, UGT2B17,
NMNAT1, WNT3A, CTNNBIP1, MME, RNASE3, NISCH, TUBB3, PMS2, PIGM, FABP3, HSP90AB1, TEK, CSNK2A2, IGF1, TNKS2, NCS1, AMY1C, CYP1A2, RXRA, GABRA1, OXT, ABCG8, TRPA1, MAPKAPK2, PLK4,
LILRA3, NR1I3, XIAP, CA12, AKR1C3, TRIM24, SRM, LILRA2, NME1-NME2, RFK, DHFR, ADIPOQ, MAS1, CA5A, SYK, ADRA1B, HPN, RARA, DDR2, SPRY2, DPP4, BICD1, HTR6, PGR, ALDH1A2,
LILRA4, BUB1B-PAK6, CYP4F2, DYRK1A, FABP5, FLT3, TYRP1, CPT1B, CPB1, LILRA6, RAD1, GSTA2, SIK1, QTRT1, SLC22A12, DDR1, PRSS1, AKT2, CYP4F3, NGFR, NMNAT3, SCN5A, CCS, PLA2R1, DRD5,
DNMT3L, CASP9, CHRM5, FRK, HDAC1, DPEP1, TFAP2C, CDK6, NNT, ATIC, KIT, MBD2, CDH5, ENPP2, TAP1, PROC, TNNI3, HDAC2, GBA1, GRM5, PDE10A, PARP2, PTGER2, CD209, CSNK1A1,
GUSB, MAP3K10, PDK2, NCOA2, AURKA, GABRA2, CHRM1, CSK, NR3C2, DCXR, APCS, TYMS, CASP7, INS, GPR27, GCDH, SERPINB7, AVPR2, CASR, SERPINA1, CHIT1, KCNJ3, PRDM16, GABRA3, PDPK2P,
NPY5R, DCSTAMP, UGT3A2, OXTR, KDM4A, FABP4, METAP2, SSTR4, DDX39B, EHMT2, ABCC1, PDE4B, C1R, GLRA1, HTR1B, GAS6, BGLAP, HTR4, KCND3, DYRK1B, PLA2G10, GSK3A, KAT2B, PPARD, AVPR1A,
IDO2, AURKB, CHRNA2, KCNK4, ARF4, TFPI, PNP, DRD2, MMP13, CD38, BIRC8, AMELY, PPP1R15A, CTSB, ESRRG, POLA1, MMP8, UBIAD1, PTK2, ACAT1, PCK1, ITK, CSF1, GABRB2, MAOB,
CDK2, AKR1B1, PDPK1, CASP2, CRABP2, RXRB, NDRG2, PIP4K2C, MAP3K11, CCNC, F7, HDAC3, CDC25B, DOT1L, BLVRB, S1PR2, BRS3, TRDMT1, CDK9, CFB, SNCA, CCNE1, GLRA2, CD36, LDHB,
HDAC6, GSTO1, AREG, ALDH1A1, F10, CLK1, DPYD, FECH, GC, SLC5A4, EPHA6, MC1R, AK1, PIM3, BMP1, RCE1, PDK1, FGFR3, NT5M, BCL2L1, MC5R, RPS6KA3, PRKCG, CDK1, CLPP,
GLO1, PTPN1, GABRA6, HDAC8, MAPK9, NPY1R, PTGER3, SQLE, SPX, TNNT2, FUCA1, NME2P1, PRSS3, PLCG1, CAPN1, PRG4, ABL1, LGALS7, ALKBH3, BTK, DYRK3, PROS1, ADH1C, AKR1C2, RNASEH1,
HIF1A, PRSS3P2, EDNRB, CDK7, DHFR2, UGT2B11, GAA, SOD3, NUDT9, GPER1, WNT4, HTR5A, FGF1, ADRB2, CCR8, RARG, HTR1D, RAB9A, GSK3B, EPHA5, UGT2B10, UPP1, DCK, PREP, ATG4B,
AMELX, HMGCR, SLC6A18, MAFF, SLC22A6, LTB4R, GRM4, MAPK3, UTS2R, PIMREG, CES1, CDK5R1, AGTR1, SLC5A11, PPP1R1B, NME2, HSPA5, AMY1A, QPCT, JUN, RAB5A, CLK4, ALDOA, CA6, CMA1,
GALK1, EIF2AK2, CCND3, EPHB4, NCK1, MMP16, HTR3B, CHRM4, HCRTR2, TOP1, IVD, CAMKK1, MAPK11, APOA2, MED1, ADCY6, PSEN2, PRKACA, DRD3, AZGP1, PRSS2, ALDH3A1, SPACA3, AR, KCNH2,
HCRT, AVP, DHODH, CES2, CA9, CSNK2A1, CDC20, ATOX1, DDO, PSEN1, MC4R, P4HTM, AGTRAP, SULT1A2, LILRA1, RHOA, ARHGAP1, PSMB9, WAS, TK1, PGF, KCNMA1, TRPC6, AGTR2, SULT1A1,
SPRY1, PDGFRA, VCP, RAN, RAD52, PLAT, ADA, PKD2, ADH1A, ADRA2C, SLC10A1, MECOM, MAPK10, PAK6, ADAM17, F3, CSF1R, GRK6, TUBB1, RPS6KA2, IRAK4, SULT1E1, HRH3, GALE, ADRA2B,
ITPKA, NMUR2, F11, TYR, UGT2B28, TPH1, FABP1, RHEB, BACE1, PAX2, CCKBR, PTPRF, CHRM3, CDK8, STK33, PIM2, IGF1R, ALPL, TBXAS1, JUP, LILRB5, HAGH, ANG, EPHA7, TNNC1,
CCNB2, DRD4, OAT, GRIN2B, ADK, TYMP, AMD1, FGA, UGT2B15, CREB1, NRAS, HTR2B, VKORC1, ARRB1, MAPT, EPHA4, MCL1, HPD, CPT1A, TSPO, CTSV, AMY1B, FGFR1, CDK4, GAPDH,
RNASE4, WLS, ITGB3, DUT, COMT, NRL, MDM4, HNF1B, RORA, EGLN1, OTC, PITPNA, ACACB, PYGL, HADH, AVPR1B, CDKN3, CDK5, FKBP3, YARS1, UGT3A1, BRAF, CYP21A1P, NOX4, KDM5B,
KCNJ11, RAF1, GRIN1, CCNH, TOP2A, CCNA2, SORT1, HCRTR1, HASPIN, GNPDA1, FDFT1, BACE2, CTSG, HEG1, GSTZ1, FABP6, WT1, BMP6, ACVR2A, AKR1C4, CCM2L, DAB2, SULT1A3, LILRB1, CA3,
PIK3R1, CPLX2, ALDH2, CNR2, AKR1C1, ITGB6, CCNB1, DYRK2, KISS1R, MTNR1A, F9, FNDC5, ESR2, NTSR1, SPI1, DCPS, P2RX3, CBS, SDS, NEUROD2, NCKAP1, GM2A, GMPR, KDM2A, ABHD6,
NAE1, RAP2A, EPHB1, HK2, VDAC2, MC3R, KCNJ5, EBP, SRD5A2, FDPS, SIRT1, AQP2, ARL5B, ERBB2, CCR1, GLTP, PTPN6, PLG, CLK2, KIF11, UGT2B4, RXFP4, PDE3B, SREBF2, LGALS8,
GABRG2, HTR2A, FNTA, MECP2, ERBB4, GMPR2, NR3C1, MAP2, UTS2, CCNT1, PARP1, FABP7, CRHBP, HTR2C, CTSF, PDE4D, UMPS, TDO2, ELANE, NMBR, NPC1L1, CBFB, ADH5, PROCR, CASP8,
TNK2, KCNK3, AHCYL1, NQO2, PNMT, MAP3K12, MAOA, CA14, YWHAG, GBA2, PIK3CD, RNASE2, ACTN2, STK17B, ALOX15B, BST1, AURKC, SIGMAR1, FOLH1B, F2R, PDCD4, ESRRA, MAP3K9, SDC4, CDC42,
ALK, RARB, PDE5A, MAPK8, PTGES, CHRM2, ADORA2A, C8G, SCN9A, PTGIS, AMY2A, CHEK2, ACIN1, REN, GABRA4, HSPA8, HK1, SLC6A19, PABPC1, MAP3K14, BIRC7, CBR4, LGALS1, SETD7, PPP1R9B,
NKX3-1, FGFR2, SELP, PIK3CA, GGCX, SRC, HEXB, TRAPPC3, GSTT2B, ACHE, C1S, KDM5C, PRKCZ, EPHA8, CLDN5, EIF4E, LCN2, OGA, EDNRA, CCNB3, CYP51A1, DAO, PRKCD, NOS1, CES1P1,
HSP90AB3P, DAPK1, PTPN13, TOX3, TTPA, ADRA1D, MTAP, SLC6A3, CDC25A, MANBA, CDA, ABCG5, CHEK1, WNT5A, PRKCE, SCN2A, G6PD, GP1BA, PFKFB3, KCNJ6, SLC6A2, SULT2B1, UHRF1, ARG1, ADRA1A,
FLT4, B4GALT1, AKT1, GRK1, METRNL, CCNE2, ITGAV, JAK3, PPME1, AGER, KDM4C, LEF1, CASP6, PLAUR, PAK5, ANAPC2, PIN1, PRKCA, ABCD2, GRM2, CCKAR, PTGIR, AIF1, BDKRB2, BAG1,
SRD5A1, EP300, GLI2, LIMK1, PROZ, ZAP70, TGM3, SPR, PIM1, UAP1, RET, CYP4F12, SLC5A1, SMARCA2, CALM1, ARNT, NCK2, ADAM9, GRK2, ACADM, ADORA2B, PSAP, MAFB, APP, CYP4F11,
LILRB2, KDM4B, KMT5A, CDC45, CYP24A1, PLEKHA4, RGCC, RND3, CTRB2, ANXA5, EEA1, GSTA1, EPHB3, GSTM2, MGLL, TTR, PCTP, MPG, GSTA3, ACSL4, SLC38A3, KDM5A, AMY2B, DTYMK, SIPA1,
PABPC3, GABRA5, CA4, TMBIM6, SSTR1, MTNR1B, HCK, NTRK1, NR1H3, ALDH1B1, NAPRT, P2RX7, UGT2B7, SCD, TACR3, CSNK1D, ARL5A, PAPSS1, GSR, AGT, WEE1, PSMB5, PLK1, LCK, SPAG1,
GABRB3, CTSS, DYRK4, GABBR1, PPP5C, HACD1, ERI1, ABO, APH1B, TDP1, SULT2A1, MTHFD1, SHH, HINT1, CYP21A2, FABP5P3, SERPINF2

Gene list: PMC7495487-41598 2020 71030 MOESM2 ESM.xlsx-Sheet1-NR1A1 THRA
Study: PMC7495487
